ZC3H8 (zinc finger CCCH-type containing 8)
Homo sapiens, ChEA3, GTEx co-expression library

Content: the 300 genes whose expression follows the factor's most closely across GTEx samples

Co-expressed genes (300):
TUBGCP4, VN1R1, POLR3A, RPAP2, RHOA, UBE2O, GNRHR2, ZNF772, MAPRE3, TMEM161B-DT, EEF1A2, CLCN4, NEURL1, TMEM35B, KIF1B, UBE2QL1, CAMSAP1, BCL7A, CECR2, ZNF721, RPS6KL1, FBXO45, SCN1B, RAB5C, FKBP3,
MANEAL, ATP6V0A1, TERF2, UNC79, ORC4, RBFOX1, ZNF554, MAPT, CIPC, GPHN, PTTG1IP, TUBA8, KAT14, UCHL5, EIF4A2, CPEB3, RNPS1, RMND5A, KIF21A, PPP1R3F, NDUFAF6, LIN7B, ANKRD26, IMMP1L, RHOC,
RABL6, LMBRD2, LCMT1, MYADM, ZNF510, C6orf136, MIR600HG, RAP1B, TMEM201, RSU1, TNKS, PPP1R3E, BTRC, SMIM13, KCNJ12, CASTOR3P, PARP2, SS18L1, POLR3F, LINC01963, WDR1, BLCAP, ANKRD46, LINC00515, PPIP5K1,
LEPROT, CAMK2B, PSTK, PWAR6, REPS1, DNAJC7, GGT7, UNC80, SLC2A11, TARS3, ACYP1, MAP3K9, STK25, ATP8A2, SPTB, CRKL, NEURL4, OLA1, SBK1, TOGARAM1, ZNF195, TRIOBP, NKIRAS1, ABCA5, AASDHPPT,
CDK16, HARS1, PKIA, CD99, SLC25A46, STH, HOMER1, SLC8A3, DGCR6, UNC13A, UQCC6, OTUD6B-AS1, KCNJ11, FBXO10, DUSP26, MSN, KLC2, KCNT1, SLC25A14, LYRM7, CELF3, ERAL1, USP22, EHD2, GOLGA7B,
EML6, VPS50, DDAH2, AP3B2, TNK2, CTDSP1, KSR2, CRTAP, RPP14, PDPK1, ZFYVE9, RBMS1, RRAS, SUPV3L1, LINC02060, ABCC5, ATXN7L2, S100A6, TRAPPC6B, SNU13, VPS53, DENND5B, FAN1, SLC66A3, MYO1C,
PTGES2, NKAPD1, SLC39A1, MAP2K4, FAM78B, MLST8, IQSEC2, ARK2C, MAPRE1, TDRKH-AS1, TTC19, AMIGO1, TGFBR2, PRR36, PPP3CB, HSDL1, TLN1, PPFIA3, KLHDC10, CAVIN1, DPF3, CELSR3, PCLO, SRGAP3, TIGD1,
HEXB, OIP5-AS1, MTMR7, LINC01719, RRAGD, NUDCD3, NUCB1, LHFPL4, GUF1, RAB13, XTBD1, ATL3, MADD, CACNA1B, CDH15, GDAP1, CD63, DBNDD1, ZNF540, SPTBN4, STOX2, GPRASP3, UQCC1, TMEM63C, GPR61,
LRRC47, WRNIP1, ZBED8L, VWA7, ZNF285, MAPK9, CLASP2, STING1, PAXIP1-DT, CD151, STAT6, PICALM, HMG20B, PELP1, SNAP91, PLEKHG2, SYDE1, LSM14B, PLXND1, SPRYD7, L3MBTL1, AMER3, UBFD1, CACNB1, MIR3936HG,
ACTL6B, CTSO, MICU2, SLC35F3, AAK1, ZNF30, MYPOP, VARS2, TSPYL1, ZNF419, FXR2, P2RX6, OSBPL6, NAGA, CNOT7, TULP4, ECE1, CTBP1, ZNF547, AOC3, CLVS2, SEZ6L2, FBXO44, ANK3, MAPK8,
SNHG33, RAB34, SCAMP5, KIAA0513, TNFRSF1A, NRG2, DVL1, FNDC5, POLB, MAPK12, UPF3B, RBM4B, ZNF74, CYB5R3, KIF3A, MYL6, TTBK1, CARMIL3, DGCR5, ZNF91, SERPING1, TARBP1, CDH18, ABLIM2, SLC7A14,
SPATA2, COL4A2, TCEAL6, ICA1L, RCHY1, FSD1L, ACYP2, STOM, LINC02693, LAMP1, LINGO4, MIB2, L2HGDH, CLVS1, SH3GL2, CLASP1, BSN, CCDC43, RALGPS1, CHD7, NOL4, NAA30, MYT1L, KLF7, CD302
